AT3G16280 binding targets (part 1 of 2)
Arabidopsis thaliana, Plant Cistrome DAP-seq (O'Malley et al. 2016)

Family: AP2EREBP
Product: Integrase-type DNA-binding superfamily protein
GEO sample: GSM1925026
Assay: DAP-seq on PCR-amplified, unmethylated leaf genomic DNA
Peaks: 13312
Target rule: peak summit from 1,000 bp upstream to 200 bp downstream of the gene start

Genes with a peak near their start (4345):
UMAMIT2, AT1G79160, AT4G36510, AT2G35480, AT1G34580, RCD1, SK5, ACS4, NF-YC7, AT2G43150, ABCG41, AT1G18430, SPL12, AT3G18535, AT1G03620, AT3G52680, AT4G19610, CARAB-AK-LYS, AT2G31585, AT5G05550, AT5G15060, AT4G29690, AT5G36210, AT5G55505, GRF10,
ROS3, MIR390a, AT2G44410, AT2G26511, EMB1674, AT2G41600, RMR1, AT3G55573, AT2G36580, CNGC15, AT3G28700, GLX2-1, RCA, AT2G46930, AT1G20100, AT1G63340, AT3G24516, RLP51, CCP1, AT5G23610, ATECP31, AT4G12890, NRPA1, EXT12, AT2G17140,
ABA2, AT5G38720, AT3G03852, AT2G35859, AT2G47720, AT1G80630, AT3G42660, AT5G55350, AT1G14590, RSH3, GSA2, AT3G51390, SDG20, AT2G14846, AT5G63370, RTNLB13, AT5G11550, CYCH;1, AT1G20270, SPA2, PUX3, AT1G53340, AT4G18500, TAP38, AT3G18620,
cPT4, AT2G33855, AT5G45730, AT3G26110, AT2G17930, ATAF1, AT1G65950, MIR835, MIR166e, VPS46.1, AT3G26590, AT1G62880, AT2G25355, FUS6, UGT85A4, PYL7, GLY3, CAX1, AT4G10390, RAP2.9, TRM15, AT4G19670, ABCB15, AT1G56085, AT3G45900,
AT5G39730, AT5G35830, EMF1, AT3G22180, AT3G49925, AT3G42550, AT3G13680, AT5G58000, AT5G41140, AT1G53039, AT1G75670, emb1187, AT2G26800, ER, AT3G10526, ADK1, SUC9, AT3G58600, AT5G38212, AT3G21945, ABCG15, BLH4, ATG18C, AT3G01170, RAD9,
SYP32, AT2G38630, MCM4, CSI1, AT2G35765, AT2G36130, ZWI, PP2CG1, AT3G19680, AT4G10130, AT1G16705, DEAR2, AT4G03460, AT1G06210, OGG1, EGY2, AT2G01720, AT5G15280, AT3G53400, AT3G27870, AT2G24545, AT4G11900, AT1G65070, AT5G59540, NRT1.7,
AT5G66755, LBD11, AT3G51750, GAUT13, AT1G78040, COR47, AT1G30475, AT3G13226, AT4G31760, GUS2, AT1G26650, AT5G66420, AT2G40270, AT2G20270, AT5G66470, IMPA-2, NAC023, HCD1, RKL1, AT5G58660, AT1G07901, STIPL1, AT4G37295, AT1G19410, AT1G72175,
AT4G06744, NCED9, AT1G65010, GATL3, CDC48C, AT4G33945, SGT1A, AT3G13594, AT3G53820, VIM1, AT5G63170, AT4G17430, EXPA12, SIEL, AT5G45920, AT5G19030, AT2G03110, AT3G18250, AT5G27370, NET2C, UMAMIT43-psi, AT1G22730, AT1G15165, AT4G28405, AT4G21520,
AT1G57610, AT2G03310, AT4G29630, AT1G67856, AT1G28680, AT3G06160, AT4G13840, AT4G22360, AT1G27170, AT2G16595, AT2G39865, PUM10, AT5G18360, TCP11, AT3G50682, AT1G03740, AT3G55430, SEN2, AT4G18280, AT3G27630, AT4G21890, AT3G16840, AT3G02480, RPP27, AT3G08890,
AT4G39820, MEE27, ABF1, UBP7, AIRP2, AT1G06120, AT3G18670, KRP6, AT5G18540, MMD1, AT4G33060, AT1G75870, AT1G80930, CXE20, GLIP6, TAS3b, AT5G22180, ADA2A, AT1G73810, AT5G59840, AT1G05740, AT3G26235, AT4G34265, BSK7, AT4G32640,
AT5G61990, AT3G05905, BGLU17, KEA4, GLR3.4, EXL4, AXS2, PGIP1, SKIP16, AT2G38152, AT3G11180, WRKY26, HEMD, AT1G03350, AT4G36840, AT1G28815, RARE1, AT3G02640, AT5G15040, SDG14, AT3G01450, AT5G59020, AT5G40690, AT5G18310, GRX480,
AT4G13580, HAP6, CRK32, AT1G78910, AT1G49280, AT4G34760, MYB64, AT4G29310, XTH20, SRS3, TLP11, AT4G15120, AT4G23370, AT5G37990, AT5G10910, AT3G58820, ECS1, ABCG21, POLA3, SNZ, AT4G11230, FIP2, AT1G02330, EMB2247, AT2G19260,
AT1G13930, PHT1;8, AT1G06720, AT4G11040, AT5G13030, AN, AT5G14890, AT5G48655, AT1G55090, AT5G08090, AT2G42450, AT4G13990, PANK2, AT4G27585, AT5G49920, AT3G52285, AT5G39580, ChlAKR, MHX, AT3G09860, NF-YB3, AT1G29470, AT1G53080, PDF1.5, GH9C1,
AT3G10439, FLA16, AT5G58020, AT1G17350, AT5G39370, GEX1, AT1G08870, AT2G34585, AT3G15480, ADF11, AT2G24560, PKp3, AT1G35375, RP1, AT5G10730, KRP2, AT2G03330, ATS9, AT5G49840, AT4G14290, AT4G11410, AT1G33415, TAR1, XPB2, AT3G07900,
ECA3, NAC3, AT5G49435, AT3G55140, AT4G29070, RCI3, AT5G54067, AT5G38820, PSB29, AT1G08710, KOM, LST8-1, AT5G07140, RIN2, AT3G43280, mtACP3, AT4G00752, AT3G55690, AT4G10950, RING1B, AT3G61560, AT5G36160, AMR1, AT4G39952, PERK7,
RPN8A, PELPK1, AT3G14430, mtHsc70-1, AT5G47570, SAP7, ERD1, GlcNAc1pUT1, AT4G15020, HAL3A, YY1, PUB22, emb2444, SAR1, AT1G72860, DPA4, AT3G22961, TBL24, AT3G51110, AT2G02030, BPM1, AT5G46025, PME38, CMPG1, UNG,
AT1G03270, AT4G07524, MIR868, AT4G24320, GH3.4, AT5G52540, AT4G04680, AT5G41450, AT2G07521, AT2G35540, AT5G57570, AT1G79660, AT3G30200, AT5G25360, AT4G28703, AT2G16990, AT1G18415, FLN1, AT4G16510, NTMC2T4, AT1G29720, SPPL5, RECQ4A, AT1G28530, AT5G57035,
AT2G37580, AT5G23950, TRM19, AT4G39560, AT3G25990, AT1G11850, eIFiso4G2, AT3G10350, AT1G02270, AT5G27460, TAF11b, AT2G01060, APG8A, AT2G36710, AT1G08210, AT3G49310, AT5G23360, AT3G07480, EMB2771, AT1G01350, AT1G62490, LCR31, AT5G25530, OVA5, EMB2219,
AT3G16700, AT1G22410, FRS2, AT2G14070, AT2G41342, AT3G15710, PDIL5-4, PDE247, AT4G20030, AT5G04170, AT5G59945, AT1G77350, MAP2A, AT5G59130, AT5G37540, SYP111, AT1G78560, APC3, EDS1, AT5G61890, AT1G20530, GAUT6, AT3G13800, GSTU20, ATXR6,
AT5G06865, AT1G10657, MOL1, MEF20, AT4G27880, AT2G03180, AT3G11280, AT3G53065, AT1G76170, AT5G41460, AT5G35200, AT1G30260, CcdA, RPS28, AT3G03410, AT5G65480, AT3G15520, AT4G12731, AT4G02540, AT5G24650, AT5G13200, AT5G63410, DDB2, AT3G06640, ABCE2,
AT5G24580, AT4G24830, AT3G14200, AT1G34046, BSK11, Fh5, NEK3, AT2G15560, BCA5, WIP3, UGT85A5, AT3G13910, VFB1, PUB19, GALS3, AT5G56070, AIG2L, RGP2, EXPB3, TBL25, AT4G09150, AT4G34412, AT3G13840, AT5G57960, AT1G16916,
cycp3;1, AT3G12710, P58IPK, WRKY4, AT5G15070, AT5G41180, GR1, GSTT2, AT4G10940, ARA-2, AT1G63230, FLA2, BTI3, AT4G30825, LTP2, AT4G25390, AT3G02710, CYP86A8, AT1G01210, RDUF2, UDG4, AT5G60990, SHM4, VTC5, AT5G19740,
AT4G35335, AT4G34975, TRM21, CRR21, AT1G67300, AT5G25570, AT2G47410, MAML-4, AT5G51250, ERL1, ALG3, MTR4, AT1G28570, AT1G62410, AT5G02540, RNS1, AT1G20132, AT1G68820, AT3G12502, TMT3, BGLU9, ILP1, CXE13, AT5G37170, GG1,
NDL3, emb2735, AT1G16290, AT4G00980, CCP2, AT1G71950, AT1G04430, MTHFR1, AT2G04090, AT2G33410, AT2G14288, COX17, AT1G21380, AT1G57630, AT2G36895, AT5G28060, AT5G51950, GSTF10, RHS16, CIB1, AT1G68500, 3xHMG-box2, AT4G39795, AT1G21790, AT2G34970,
SRO1, AT3G54804, PRORP3, C4H, KDTA, AT5G56730, AR791, NodGS, AT5G52975, AT2G41470, MCCA, AT5G18730, AT3G26700, RABA1f, RLP26, AT4G36660, MLO5, AT3G43220, AT1G06650, FLA15, AT1G28070, AT1G29290, AT1G61770, AT3G43150, AT3G62810,
AT1G77780, KNATM, CSY3, AT4G18975, AT1G76065, RGS1, AT1G70650, AT5G16010, STH, AT3G15180, HVA22E, AT3G01920, AT5G17910, AT3G14560, AT2G37200, AT5G39960, AT1G11960, AT3G20850, ATI2, AT3G55020, AT5G01670, EXPA5, AT1G48750, BPM4, PDF2.1,
CRR28, EMB93, MENG, AT5G43020, AT5G62510, AT3G25060, AT4G04760, AT1G77680, AT1G44085, AT5G65100, AT2G45670, AT3G06470, RP2, AT5G07135, AT2G24060, SIS, MPK20, AT4G24160, MORF3, AT4G15820, AT1G70150, AT1G09460, AT4G17560, AT2G21300, AT3G42150,
AT5G55840, AT1G19960, AT3G15359, PORB, AT4G38150, MIR860, AT1G20823, AKR2, RHA3B, AT5G41940, AT1G28100, AT1G76740, AT1G78850, AT3G06270, TPR3, PIRL8, AT3G51100, EHB1, AT1G07128, AT2G47844, AT2G35880, FUC95A, AT5G19025, AT5G05300, AT1G47820,
GT18, AT1G19980, AT2G19080, AT5G38340, AT5G47360, AT1G80133, AT1G07500, AT5G06970, SULTR1;3, ckl4, ABO5, QUA3, AT1G51840, AT1G73750, AT4G10112, AT1G25682, AT2G22795, IGPD, AT1G25360, EXPA13, AT1G51823, AT5G18390, AT3G15251, AT3G48240, AT3G28480,
ABCI15, AT3G24150, AT1G33010, AT4G10290, MOS2, AT2G19780, AT3G21460, ICR1, AT1G10865, AT5G50760, AT3G19880, AT1G33170, AT1G72170, RLP32, BHLH100, AT5G21080, TOR, FPF1, AT3G57540, LCR75, AT1G19835, AT4G28811, FLA13, ABI4, PFT1,
AT2G16800, ROC4, AT1G80580, AT3G05130, AT2G05500, AT1G07030, AT4G16748, AT3G25573, AT3G04920, AT5G11810, COB, MKK6, AT1G71760, AT3G42148, AT4G34960, AT1G49475, AT5G10900, GRP9, AT1G31550, AT5G12060, AT4G38401, AT4G10520, AT5G40880, AT3G56740, AT4G23030,
AT4G32342, AT5G05330, AT5G65860, CYP76C2, AT5G55400, AT5G50890, CYP708A3, AT5G16550, AT1G20280, AT3G19274, AT3G18230, AT1G28540, AT1G02540, DGR2, AT5G35960, AT3G05810, AT2G43110, CDT1, AT3G52561, AT4G25225, AT1G52100, AT2G25964, AT3G05570, AT3G53830, AT1G77880,
SCL28, AT1G32470, COX6B, GLX1, AT5G19100, QUA1, ATL43, HTB2, WEB1, AT1G06010, SOX, AT2G39360, AT3G21620, AT1G32950, AT2G37820, BZO2H3, MEE23, SOL1, AT2G05250, LHCB6, AGL71, RPS15, AT3G21950, AT4G18950, ATX1,
AGD8, ABCG5, AT3G05510, TAG1, AT4G10740, AT5G26110, AT1G74730, AT1G79510, CYP83A1, AT3G14595, STP4, COP13, AT2G04280, AT4G25550, ARAD2, AT3G32905, AT1G05562, HSF1, AT5G42825, MES6, APC7, MIR849, AT3G08910, AT5G67455, STP7,
AT3G07870, AT1G36925, AT4G35910, bZIP16, AT5G08139, AT3G48237, AT2G46200, FLC, AT4G14330, AT4G18520, AT4G16500, AT5G22820, AT2G05755, AT5G08360, TTN5, AT2G21090, SCL8, AT3G25840, KIN2, PREP2, SPS2, AT5G63100, AT3G28980, AT2G41760, AT2G30680,
OEP7, RUB3, AGF1, ENODL1, AT5G02815, AT1G56080, AT2G39600, AT5G49530, CAX2, AT4G32190, AT1G77830, AT1G67900, RAS1, AT4G12735, AT1G63535, AT5G64320, RAP2.1, AT3G24190, AT5G02450, MCA1, AT1G32337, AT3G19370, AT1G55820, AT2G31010, AT2G46520,
AT2G34580, MTHFR2, AT3G03500, AT3G44430, SUS2, AT2G16020, AT4G16970, RABA1g, AT1G18490, AT1G35500, AT5G03980, AT5G48020, CARB, AT1G18486, AT3G63340, AT1G61100, PME3, AT2G21237, MYB56, SPDS3, AT3G07910, AT3G14820, AT4G21740, UBP6, AT3G43580,
AT2G28625, AT1G80290, AT5G23535, RLP33, AT5G08315, AT3G60300, AT5G14440, AT1G63660, AT1G76185, AT1G65342, EDA4, ACT7, IRT2, AT2G16960, PGL2, GH9B1, AT2G02060, AT2G45700, AT1G57730, ERD10, AT3G56610, ARF18, ESC, AT1G49140, RBL3,
AT5G18500, PRP40C, AT5G25850, AT3G51090, AT4G38092, AT2G03270, RIP4, AT5G10710, AT1G50190, AT5G26680, AT1G14670, AT2G22270, AT1G16680, AT3G05300, CDC20.4, ACA7, CEN2, TTN1, LBD9, Hop2, AT3G03770, CYS1, AT3G04890, AT1G45010, AT5G59770,
RBL14, APK3, AT2G44340, AT5G63180, BSK9, AT2G35120, AT5G55330, STR16, GolS3, AT3G29240, FBH1, AT2G38800, AT4G16140, RIC3, AT3G51270, 5PTase12, AT1G78480, STN8, AT1G23180, AT3G45245, LIP2, AT1G33600, SCO3, AT1G14780, AT1G51410,
TRP1, AT1G58248, AT2G05995, MRPL11, AT2G44210, STN7, AT2G35830, MTO3, NP2, AT3G24517, AT3G01430, AT4G11911, AT5G18525, AT3G17712, emb1644, AT1G15940, AT3G24060, AT1G75180, LCR69, AT3G24510, ICK1, AT4G31270, FRS9, AT5G61997, AT5G05570,
BIN4, MIR169f, AT3G25805, AT1G56553, AT5G04710, CPR1, AT3G07850, AT4G31830, AT1G71490, HB16, AT5G24760, AT4G07670, NAC048, AT3G08810, AT4G38810, DIC3, AT5G38210, AT1G31490, TBL28, AT5G65530, AT3G15630, AT3G60760, PDIL1-5, PDCB4, URO,
RIC2, FBA8, BAM6, MRH2, AT3G07200, AT3G25210, TRXF1, NAGK, AT2G33550, PTAC5, AT2G42690, BGLU3, DL1B, AT4G03295, AT5G40070, AT3G19540, XTH12, AT2G21385, AT3G52105, AT4G02650, AT5G18260, AUF2, AT1G23410, AT3G51220, AT5G42120,
AT4G30150, AT3G53600, AT1G48590, AT5G18220, AT3G60480, AUL1, MEE25, AT2G33690, AT3G16780, RNR2A, RD2, PUB45, SOS3, PFK2, CRF4, RBP45A, AT1G28250, NET1B, AT1G17615, PYD4, AT1G48150, AT1G54300, AT4G08867, AT1G78620, AT2G46580,
SHI, AIRP1, FBW2, SETH6, hemb2, TOE2, ICDH, MLP328, AP4.3A, AT1G54670, AT4G22350, AT3G06145, AT1G28500, SLOMO, AT3G08920, emb1692, PMP, AT3G51180, AT3G55420, TBL16, AT1G77600, AT5G01881, AT3G17400, AT2G45930, AT5G18630,
LOH1, UNE9, AT2G21130, AT3G50845, CBL2, AT5G15510, MES10, GDU4, AT5G14680, CYP77B1, AT2G04495, AT1G71850, AT5G37750, AT3G61420, ABCI16, APK2B, LCAT3, MEK1, OTP51, AT1G16445, LCR68, AT2G24780, AT1G80060, AT5G04160, AT4G22165,
AT1G03730, RAB18, AT5G49850, ACHT2, AT5G50423, AT3G53990, PPT2, HCA2, LCR58, AT3G29797, AT2G47350, AT5G62290, AT2G29620, AT1G64580, AT1G04770, AT3G07940, PGL34, AT5G35510, AT3G28223, NDP1, CDI, NTMC2T5.1, DOT2, AT3G17710, AT2G02835,
AT1G06640, AT3G29630, AT2G33400, AT1G64610, UGT74F2, AT1G31720, AT3G60710, EXLA3, VHA-A1, HDG3, RABG3A, AT5G14370, AT2G39670, AT5G07340, SPT16, AT3G57210, SEP4, SRS2, PHR1, AT4G27510, RHS6, AT1G05730, GalAK, AT1G75860, MSH5,
AT1G54420, AT5G51490, AT5G41620, DAN1, AT1G03022, AT1G07580, AT1G11110, AT5G52530, LGT9, CXIP1, AT3G11773, bZIP1, AT5G53500, AT1G44414, AT4G38560, AT4G14622, AT2G24945, AT1G25320, AT4G30040, CRY2, AT3G45040, AT2G14255, FAB1D, AT4G24231, AT5G56940,
AT5G54210, AT5G49370, AT3G19500, AT2G38010, AT5G38670, AT1G50270, GAUT14, AT4G34220, PLIM2b, AT5G24340, CHR1, AT3G03870, AT5G53588, BGLU47, S1P, AT1G27000, AT5G47090, SHV2, XT2, LSH9, OVA9, AT2G45910, NDF5, AT2G46535, AT3G46540,
AT1G55546, HDA9, IQD16, AT1G11380, AT4G18530, AT3G47800, AT1G27210, AT1G33260, AUF1, AT4G18030, AT2G40200, AT5G23470, AT3G61720, AT3G02650, AT5G12270, AT3G54085, AT4G33930, AT3G17120, cdc2cAt, TOM6, sks15, IQD23, AT3G21900, AT4G31420, AT2G04080,
AT5G65650, NAC067, AT2G36570, APO1, DIM1A, AT1G11160, SYTA, AT5G39940, NUDX1, HSP81-2, AT5G47620, AT1G67820, SUN1, AT1G75900, AT1G77250, AT4G30100, PP2C5, AT5G41500, AT2G27360, XIB, UGT89B1, AT4G26095, CAC1, EMB1687, PHT1;7,
AT5G20160, AT5G61240, CEV1, ASPGA1, ERD7, AT2G18210, AT5G50290, XBAT33, AT5G59760, MES4, AT5G61290, PAF2, AT1G21480, AT5G28442, AT1G14450, AT3G56270, HYR1, AT1G52270, SLK1, AT4G23520, AT3G46585, PRA1.B1, GSTU6, AT1G35430, AT3G53890,
MIR157c, AT5G28931, AT3G61540, ABCG19, AT3G51265, AT3G16800, AT4G18680, AT1G55625, AT1G26590, OWL1, AT3G14390, AT3G61260, AT1G14680, AT1G45688, AT3G30247, iPGAM2, TOP3A, AT3G44140, AT5G26740, AT5G27510, LCR9, EXPA16, AT4G36052, P4H2, AT5G41440,
RAB1C, AT4G35030, AT2G46170, PDV1, SERPIN1, AT3G60897, AGL14, AT2G47115, AT4G24550, AT3G26540, AT1G72080, CESA2, AT3G03420, ATB' GAMMA, AT5G08050, AT1G51090, AT2G04480, WNK4, AT1G13780, AT2G16660, AT1G76880, AT4G29390, AT2G20835, LUP1, AT2G17442,
AT5G52552, AT2G42240, AT5G42320, Cpn60alpha2, AT3G23760, BARD1, AT5G22490, AT2G34530, AT5G42690, NAR1, CYCP4;1, CDC2, PGPS2, ZFP8, AT4G00270, AT5G40620, AT3G07010, PTR1, ABCC7, AT1G80500, AT1G22065, AT1G01305, BBX21, BGLU8, AT1G26250,
AT2G47890, AT3G20710, PIL6, MEF9, LHCA1, MMH-1, CYCA3;1, AT2G27385, MIR169k, CRF7, PTAC17, AtkdsA1, AT3G58360, AT3G50651, AT1G27120, AT5G21940, AT4G22530, AT4G24170, AT4G14000, EMB2770, TOM2A, AT4G01410, TRM11, AT2G44300, AT2G28780,
ROF1, GSNAP, AT1G08165, AT1G72720, AT3G07340, AT4G07380, AT5G49320, AT1G32530, AT3G51510, AT3G56600, TIFY7, AT3G06770, AT1G24160, AT4G09640, SAUR28, AT4G07965, AT5G55508, AT1G03150, AACT1, AT1G74010, ABCG27, AGL31, AT1G53060, WRKY59, AT4G04990,
WRKY10, AT1G68568, PUB43, PYR4, AT4G39838, XT1, AT1G74120, AT1G27200, AT3G27120, EXL7, AT5G62130, emb2737, AT4G21926, AT2G45820, SEC15A, AT1G03700, AT2G39870, AT3G57570, AT1G79620, BRCC36A, AT1G15140, TRZ1, AT2G30350, AT5G14540, AT3G51990,
3xHMG-box1, AT3G24640, AT1G04670, AT3G27230, ACBP4, UBL5, SOS2, AT2G36320, AT3G01319, XTH24, AT4G37660, SMP1, AT2G03850, SDH6, AT5G67020, AT1G54460, AT2G22340, EMB1865, RPA, LCV1, AT3G44798, AT3G15940, AT3G22415, SIG2, AT4G32000,
AT2G01790, GIP1, MIR166d, GSTF6, SKU5, PRA1.F4, MDP40, AT5G58450, AT5G23110, ABCG32, AT4G13220, AT5G07970, TGA1, AT2G26135, AT3G13686, AT4G14342, SEH1H, NCED6, ELO3, TTG2, AT3G13140, AT1G12500, AT2G38025, VDAC5, AT5G39581,
AT1G71940, AT1G78030, DMP1, AT3G16010, AT1G64490, AT5G15740, MLP168, EXO70H3, AT3G07830, AT3G32896, AT3G11591, BGLU1, AT1G66510, AT4G00165, AT5G51420, AT4G03480, AT2G43930, U60.2F, AT1G15970, AT1G50954, AT2G27790, AT2G20495, AT2G21700, AT2G01480, MSH6,
AT2G39620, FRI, AT4G29735, NEK1, AT3G01860, AT3G56120, AT4G02040, AT2G42320, DIM1B, AT1G02550, AT1G24320, UBC3, NPC5, AT4G27840, AT2G43850, CYP71B31, AT1G59550, AT2G42425, CYP71A19, AT3G07460, AT4G35820, AT2G47710, AT3G17080, AT1G14205, AT4G39170,
scpl48, AT1G49390, AT2G40480, AT4G14380, ABCI19, AT3G03580, HKL3, APRL4, PRA1.G1, AT4G19720, TGA3, AT4G20190, CRF3, CYP705A8, BGLU25, PYL13, AT4G09647, MES3, AT3G50140, AT3G43740, AT5G39640, TBL19, AT4G02100, AT1G53210, AT5G24200,
AT5G65130, EMB1895, PFI, AT1G45207, AT3G49230, AT4G08260, Lhca6, AT3G16680, AT1G23300, RKP, MAPKKK14, AT4G08760, AT2G29510, AT5G52550, AT5G43680, AT5G23212, AT5G19900, CLE16, EMB175, AT2G19146, PA200, AT2G02730, ATM, AT2G34310, MAPR4,
AT2G44830, AT1G26200, TH9, CAC3, AT4G20220, AT1G11090, AT3G22510, AT5G01610, AT1G68770, TERT, AT3G28900, AT5G25585, AT2G45590, AT5G02060, AT4G23420, AT1G20880, AT1G62045, AT2G45730, RAD52-2, REP, AT1G20990, AT4G11876, AT2G45126, CKL13, MIR156d,
SVR1, AT4G30830, AT3G48810, PEX6, AT2G39860, IMD2, AT4G02655, AT5G51260, AT2G02780, AT4G38090, AT2G37780, AT4G29780, AZG1, AT3G61755, AT5G57970, sks4, AT5G38400, AT1G71280, AT1G56270, E13L3, AT1G18440, emb2394, PCL1, SLT1, DGK1,
AT2G34290, PRS3, TBL2, PLP3b, PAC, FBH2, AT5G04090, AT1G32290, AT4G00985, RAP2.6, AT2G21420, AT5G43520, AT5G14360, AT2G31725, MAGO, AT2G28460, AT1G64760, AT5G38314, HIRA, AT3G55520, AGL58, AT5G10130, AT3G61770, RR10, GulLO1,
AT5G06440, AT1G15825, FBS1, NRS/ER, AT5G03660, AT1G02370, AT5G12340, WPP1, FU, AT3G50850, AT5G19840, AT1G67590, AT5G50360, AT1G23970, AT5G20890, AT3G24530, EMB3011, HAC5, AT3G13500, BSK4, NEK5, PES2, AT1G60380, AT2G14000, AT1G07840,
UBC4, AT1G30200, AT1G71500, MSL3, AT4G39040, AT3G47830, AT3G51940, AT1G56345, AT1G72120, LCR72, AT3G18870, NUDT7, AT4G12065, OPT4, AT1G04200, AT4G39810, AT2G05580, AT5G43620, AT3G04270, AT2G33175, AT2G27750, CAK4, AT5G23520, AT3G07150, AT5G01300,
AT1G43580, AT5G14240, AT3G45880, HVA22C, TUB1, AT3G09405, PTAC3, AT3G23660, AT4G01870, AT4G19380, AT3G19340, AT3G09310, DGAT3, AT4G16380, AT1G50290, CK1, EYE, NDA2, IQD11, AT4G34272, AT4G15450, AT1G10585, ARI8, AT1G67360, AT5G20050,
AT1G74350, AT4G08280, AT1G61610, MES9, AT1G23660, AT4G21920, PFA-DSP2, AT2G45161, POM1, AT5G25640, AT3G60080, AT5G09976, MYBC1, AT4G38820, MPK12, AT2G42700, AT4G26340, AT5G42570, TPPI, LTI30, NEK6, AT5G62930, MEE26, AT1G75460, RHA1,
AT2G35208, AT4G17590, AT2G24360, AT3G24490, ATG8E, AT5G01970, AT1G32120, MCM9, NUDX19, CLH1, AT3G32180, ZYP1a, AT3G61826, 5PTASE11, AT3G54802, AT1G50920, AAE1, PUB18, CAND1, ALDH12A1, AT5G05790, AT1G72090, AT2G26840, AT2G34590, RLK,
ARF17, ABCB9, ERF11, AT5G12000, CYCB2;4, AT1G06330, EMB2279, AT3G61750, AT5G65620, AT4G26680, AT1G33330, AT3G02750, CGR3, AT1G16800, JAX1, CIL, AT5G21020, AT2G23400, AT1G21010, AT4G31460, AT5G07770, AT5G34829, OZS1, AT3G56590, WRKY15,
AT2G23348, AT1G78450, AT2G27390, AT3G10930, AT1G16850, AT1G30350, SNL4, HUA2, AT4G28930, AT5G62340, COL3, AT2G27630, AT3G44428, WRKY75, AT5G24010, AT3G27600, AT2G28130, TIM50, AT4G29250, SIP1, AT5G45950, AT2G22420, NRPD1A, TLP-3, AT5G05240,
AT4G30780, ATP3, AT1G07615, AT5G11720, AT1G06923, MAC5C, AT2G39650, AT5G17460, CYP706A1, AT1G78010, LSH2, GBF3, AT3G01930, AT4G34540, AT4G14315, CNGC8, AT5G20580, AT1G63310, AT5G24990, AT1G31240, GTE7, AT5G65290, AT3G28330, AT4G24790, AT4G09560,
AT4G17100, HEB1, AT1G24420, LD, AT4G31875, AT1G66760, AT5G53710, 3BETAHSD/D1, PAB8, AT2G28050, AT1G53400, AT3G09540, AT1G48325, BPG2, HAG1, AT1G29030, AT3G60750, AT2G01990, ENODL14, QUL1, bZIP5, ACR5, AT1G23560, AT1G75190, AT2G37140,
MIR169m, AT4G19420, AT5G58740, EMB2453, AT2G01422, AT1G79600, AT4G05270, AT4G07950, AT2G22280, AT3G24200, MPK19, AT4G26675, TIC, AT1G55365, AT5G28830, UGT72E1, AT4G14620, AT2G41231, AT1G26270, AT4G10140, MFDX2, AT5G01790, AT1G51320, AT4G33960, LSM8,
AT5G18590, AT4G09060, TPR7, AT3G24518, AT5G54850, AT5G66810, HDG11, RAD23A, ADK, AT5G39090, AT3G30841, AT5G58100, CMT1, NAKR2, AT1G29670, PPH, AT5G55410, AT4G38260, AT5G55360, AT4G12680, GAUT1, ABCI20, AT1G12411, AT4G31930, AT2G38870,
AT1G16022, AT3G02645, AT3G09190, AT5G22090, CB5-A, emb2742, AT3G05545, AT2G43620, KEA2, BIN2, AT1G17630, AT3G15395, AT2G24681, AT2G47610, AT4G17453, ATK3, AT2G23755, MRLK, AT1G68350, MST1, AGP18, AT1G60525, AT4G32530, AT5G54830, U2.2,
AT1G58590, CYP96A3, PAB6, AT2G13960, AT1G79190, CUC1, AT1G53633, FAP1, RPT2b, AT3G61715, AT2G25200, AT1G15772, AT5G64420, GH9A1, ETP1, NF-YC1, AT1G26290, AT1G50660, AT5G11580, AT2G24420, SWEET9, AT1G05860, AT3G32200, AT1G06200, AT3G20360,
AT5G46600, AT5G50880, FLS3, SWAP70, AT5G15750, AT1G72240, RHD1, CS26, AT2G32360, RABH1d, AT5G17570, AT5G46170, AT3G03240, AT5G28500, HSFA1D, ENODL9, AT5G48970, MAPKKK18, LSH5, RABA3, AT3G18680, AT1G64500, Y14, AT1G27710, AT1G33270,
AMK2, AT2G42270, NUDT6, AT4G35320, AT3G06035, AT3G61010, AT5G07960, LEA14, AT4G09340, AT5G23430, AT5G62330, AT5G18404, AT1G64890, GASA3, AMSH1, ATZW10, RAD4, AT2G33260, AT2G43235, AT3G26930, AT4G01270, AT1G31870, AT2G16592, AT5G41950, AT4G31290,
AT2G46900, RS31, MEI1, AT3G24600, AT1G65270, AT3G58280, AT1G17670, AT5G53260, AT3G60647, UMAMIT26, LBA1, AT3G59052, AT3G52072, AT1G45236, AT4G31340, THIC, RAD23B, AT1G36150, TUB6, AT5G55855, AT5G47290, BIOF, RFI2, AT1G10350, AT3G63270,
AT5G54970, ACO1, WCRKC1, CYP71, AT1G21060, AT3G20390, AT3G46050, AT3G09505, GLCAK, AT5G11850, AT5G47380, AT5G10946, AT5G07040, AT5G15190, AT2G34360, AT2G03565, AT4G35750, RDM4, TRX z, AT4G12290, AT3G48570, ECT9, AT3G57340, AT1G10090, AT5G25750,
AT1G53760, AT5G27990, GATA7, AT1G53542, AGL24, AT5G57830, CLE14, AT5G65440, GTB1, AT1G02380, AT-IE, LIP1, AT1G73760, NUDT2, NHD2, AT2G22520, AT5G51130, AT4G00525, YUC7, AT5G66053, HAT14, AT2G33850, AT5G06790, MIR866, AT1G21470,
AT5G42060, AT4G09580, AT3G61310, AT1G24600, AT4G24820, AT4G26550, NAC075, AT2G24410, AT3G03070, AT3G15760, AT3G01760, AT3G60490, AT4G23740, ASN1, AT1G68340, AT2G33630, AT1G70270, ARF19, AT3G06170, AT4G11745, COR413-PM1, NRAMP2, CAK1AT, AT2G11462, AT1G09820
